Organism: Homo sapiens
Source: Orphanet rare diseases and associated genes

Associated genes (5):
- SGCE (sarcoglycan epsilon): disease-causing germline mutation(s)
- DRD2 (dopamine receptor D2): candidate gene tested, (not yet assessed)
- TOR1A (torsin family 1 member A): candidate gene tested, (not yet assessed)
- DYT15 (dystonia 15, myoclonic): role in the phenotype
- KCTD17 (potassium channel tetramerization domain containing 17): disease-causing germline mutation(s), PMID:25983243

Disease: Myoclonus-dystonia syndrome
Myoclonus-dystonia syndrome (MDS) is a rare movement disorder characterized by mild to moderate dystonia along with 'lightning-like' myoclonic jerks.
Identifier: ORPHA:36899
Parent terms: is a Neurological muscular channelopathy due to a genetic potassium channel defect; is a Primary myoclonus; is a Persistent combined dystonia
